SOX2 (SRY-box transcription factor 2)
Homo sapiens, ChEA3, Enrichr query co-occurrence library

Content: the 300 genes that most often appear with the factor in gene lists submitted for enrichment analysis

Co-occurring genes (298):
SOX9, MYC, NCOA3, LRIG1, FOS, CCND1, EGR1, JUN, PTPRZ1, KLF4, BHLHE40, GATD3, DDIT4, CDKN1A, ID4, HOOK2, CXCR4, MYCN, AURKB, ID2, SOX4, TUBB2B, PXDN, APOE, IGFBP5,
FGFR2, IGFBP2, GJA1, GATA3, GLI2, CADM1, ETV1, ID3, NOTCH1, PAX6, SOX11, ZIC2, DUSP6, DDR2, CXXC1, FGFR1, ID1, MYB, POU5F1, NFIB, MEIS2, TXNIP, FZD9, SOX21, IGFBP3,
VIM, BMP4, FN1, SMAD3, EGFR, NTRK2, NR2F1, TFAP2A, PTN, BCL2, CHEK2, CDH2, ETS1, NR2F2, NANOG, CCN2, ZFP36L1, FZR1, DLEC1, TCF7L2, BAMBI, SGK1, JAG1, DUSP4, HOOK1,
ERBB3, NFIA, SALL1, HTRA1, EDNRB, LEF1, KIT, PMAIP1, HMGA2, MYBL2, VEGFA, TGFB2, PLPP3, PBX1, BMP7, PPARG, JARID2, STAT3, ENC1, CXCL12, MEIS1, FAT1, TNC, SOX5, SFRP1,
TFAP2C, DPYSL3, HEY2, HIF1A, SEMA6A, NR3C1, HSPB1, FGFR3, OTX2, POU3F2, SLC2A1, KLF5, SPRY2, ZEB2, SERPINE2, THBS1, ATP1B1, WNT5A, SLC1A3, CELSR1, VCAN, ARL4C, SFRP2, BCL11A, RGS2,
PDGFRA, CEBPA, SOCS2, DDR1, ABCA1, CITED2, MAF, CKB, ETV5, EZH2, RGMA, ZIC1, EPHA3, FZD7, SOX6, TIMP3, GAP43, EPHA4, SALL4, CD9, MLF2, FABP7, CCND2, ZIC3, MEST,
RND3, STMN2, BCL6, CD44, FOXA1, SPARC, CEBPD, CDK6, CYP1B1, LPAR1, MEF2C, PSAT1, CCNA2, CCN1, UCHL1, GNAS, EFNB2, PTCH1, TUBB3, TOP2A, CA2, FOXO1, GADD45A, RHOB, CDC20,
TBX3, EDN1, ITM2C, HEY1, NAV2, ITGB8, EPAS1, FHL2, RUNX1, ACKR3, MECOM, CD24, PTP4A3, SULF1, GLDC, SALL2, GPM6B, DCLK1, SERPINB8, CTDSP2, IGF1R, DLL1, CDH15, KIF5C, PKN1,
DPYSL2, TBX2, RAB31, CLU, MAP1B, FANCA, NRP1, PRDM1, TP53, PCDH7, CRMP1, MRTFA, ASCL1, ESR1, GADD45G, PDGFA, CDK1, MARCKS, TGIF1, CRABP1, VSIG2, NCAM1, FOXO3, EZR, IER3,
FOXC1, NR4A2, ZFP36L2, SATB1, TOX3, KIF1A, COL4A1, TRPS1, DKK1, PMEPA1, TRIM2, SLC7A11, FYN, TRIB1, MITF, PCDHB16, PHLDA1, NRCAM, MAFB, FZD1, SHISA2, MYO10, BASP1, SULF2, GATA2,
TTYH1, FLRT3, AKR1B1, COL1A1, NES, ALCAM, HHAT, MEGF10, CDH11, FST, NFE2L2, STMN1, INSIG1, ALDOC, BMP2, SYT1, PARP1, PHGDH, ELAVL2, FOXD3, PRNP, TPM1, SIX1, GLI3, PDPK1,
FOXA2, TEAD1, GPC4, MSH6, CSRP1, POLR1B, KLF2, PLK2, HMGA1, CACNA1A, PLK1, STAT1, TET1, SMAD7, SNCA, CAV1, DUSP12, AKAP12, TIAM1, ITGA6, ADGRG1, ETV4, CDKN2A
